# Single transverse palmar crease

Organism: Homo sapiens
Source: DisGeNET, all sources
Class: Finding

Score 0.1 to 0.3 (78):
APC, ATR, BMP4, CBL, CREBBP, CRMP1, DDX11, DHCR7, DLX4, DPAGT1, EP300, EVC, EXTL3, FGD1, GATA1, GLE1, IGF1, LIFR, NOTCH2, PEX1, PEX6, PEX12, PPP2CA, PEX2, PEX5,
RAD21, RPL10, RPS6KA3, RPS23, TCF4, TFAP2A, TPM2, GDF5, RBM10, OFD1, RAB11B, NOG, PLAA, TMEM94, FIG4, MED12, CTCF, B4GALT7, PUF60, BICD2, ADNP, TGDS, NIPBL, SIN3A, SETBP1,
ANKRD11, PHIP, IFT57, CEP55, PACS1, VAC14, IFT122, NGLY1, MCTP2, SMARCAD1, THOC2, ARID1B, DOCK6, PIEZO2, SMOC1, IRF2BPL, EHMT1, UTP23, UBE3B, G6PC3, PIGS, NACC1, B3GLCT, CKAP2L, VPS13B,
UBR1, BHLHA9, RNU4ATAC

UMLS: C0424731
